Disease: intracranial vasospasm
Species: Drosophila melanogaster
Database: Alliance of Genome Resources disease annotations
Description: Constriction of arteries in the SKULL due to sudden, sharp, and often persistent smooth muscle contraction in blood vessels. Intracranial vasospasm results in reduced vessel lumen caliber, restricted blood flow to the brain, and BRAIN ISCHEMIA that may lead to hypoxic-ischemic brain injury (HYPOXIA-ISCHEMIA, BRAIN).
Identifier: DOID:13100
Synonyms: cerebral angiospasm; cerebral angiospasms; Cerebral Artery Spasm; Cerebral Artery Spasms; Cerebral Vasospasm; Cerebral Vasospasms
Parent terms: is a cerebrovascular disease
Evidence codes: IEA electronic annotation

Associated genes (2):
- Ho (Heme oxygenase): implicated via orthology, IEA based on HMOX1 (Hsa), Hmox1 (Rno)
- RyR (Ryanodine receptor): implicated via orthology, IEA based on RYR1 (Hsa)
